GO term: mitotic metaphase chromosome alignment
Species: Dictyostelium discoideum
Database: Gene Ontology annotations
Description: A chromosome localization process whereby chromosomes are positioned in a specific order and orientation at the metaphase plate (spindle equator), during mitotic chromosome segregation. This alignment ensures that each daughter cell will receive the correct number of chromosomes during cell division.
Identifier: GO:0007080
Parent terms: is a metaphase chromosome alignment; is a mitotic cell cycle process; part of mitotic sister chromatid segregation
Child terms with annotated genes: attachment of mitotic spindle microtubules to kinetochore (2)
Aspect: biological process
Evidence codes: IBA biological aspect of ancestor

Genes annotated directly: involved in, IBA (6):
- DDB_G0278587 (hypothetical protein)
- H3a (histone H3)
- H3b (histone H3)
- H3c (histone H3)
- H3v1 (histone H3 domain-containing protein)
- H3v2 (histone H3 domain-containing protein)

Further genes annotated to more specific terms (2):
- ndc80 (kinetochore protein Ndc80)
- mad1 (mitotic spindle assembly checkpoint protein 1)
